Organism: Homo sapiens
Source: miEAA, GO Annotations indirect mature

microRNAs (59):
hsa-miR-4310, hsa-miR-548i, hsa-miR-6829-3p, hsa-miR-548d-5p, hsa-miR-548aq-5p, hsa-miR-4263, hsa-miR-6836-3p, hsa-miR-548o-5p, hsa-miR-501-5p, hsa-miR-548h-5p, hsa-miR-548ad-5p, hsa-miR-3938, hsa-miR-10a-3p, hsa-miR-92a-3p, hsa-miR-548ak, hsa-miR-335-5p, hsa-miR-4799-5p, hsa-miR-6747-3p, hsa-miR-496, hsa-miR-6715b-3p, hsa-miR-548ae-5p, hsa-miR-3692-3p, hsa-miR-548am-5p, hsa-miR-576-5p, hsa-miR-548ab,
hsa-miR-548ap-5p, hsa-miR-1179, hsa-miR-548ay-5p, hsa-miR-548y, hsa-miR-362-5p, hsa-miR-548a-5p, hsa-miR-6883-3p, hsa-miR-548au-5p, hsa-miR-6794-3p, hsa-miR-454-5p, hsa-miR-1305, hsa-miR-548av-5p, hsa-miR-6778-3p, hsa-miR-142-5p, hsa-miR-548b-5p, hsa-miR-8054, hsa-miR-5590-3p, hsa-miR-548k, hsa-miR-3680-5p, hsa-miR-4639-3p, hsa-miR-548j-5p, hsa-miR-7157-5p, hsa-miR-548ar-5p, hsa-miR-548l, hsa-miR-548w,
hsa-miR-6715a-3p, hsa-miR-548as-5p, hsa-miR-500b-5p, hsa-miR-6787-3p, hsa-miR-6791-3p, hsa-miR-4798-3p, hsa-miR-559, hsa-miR-548c-5p, hsa-miR-548bb-5p

microRNA set: neurotrophin TRKB receptor binding (GO:0005169)
